Organism: Homo sapiens
Source: Enrichr library PheWeb 2019
Set type: genes mapped to variants associated with a trait
Resource: http://pheweb.sph.umich.edu/

Genes (29):
NGF, TCAF2, CD70, EFR3A, EPSTI1, OLFM4, ICA1, PRKCB, ERN2, DELEC1, CASZ1, LMF1, TNC, CAMK4, TAS2R41, TCAF1, ZNF577, DOCK2, AC007461.1, DLGAP1, SMIM12, POLR3B, ADGRL3, ASAP2, CACNA1H,
TTLL3, INSYN2B, CTAGE15, PLXNA2

Gene list: Cellulitis and abscess of trunk
